microRNA set: ENPP5
Species: Homo sapiens
Database: miEAA, NPInter mature

microRNAs (105):
- hsa-miR-105-3p
- hsa-miR-106a-3p
- hsa-miR-106b-3p
- hsa-miR-1208
- hsa-miR-1225-3p
- hsa-miR-1248
- hsa-miR-1257
- hsa-miR-1270
- hsa-miR-1283
- hsa-miR-1305
- hsa-miR-130a-3p
- hsa-miR-130b-3p
- hsa-miR-134-5p
- hsa-miR-148a-3p
- hsa-miR-148b-3p
- hsa-miR-152-3p
- hsa-miR-154-3p
- hsa-miR-155-3p
- hsa-miR-15b-3p
- hsa-miR-16-1-3p
- hsa-miR-17-3p
- hsa-miR-181d-5p
- hsa-miR-183-3p
- hsa-miR-185-3p
- hsa-miR-191-3p
- hsa-miR-19a-3p
- hsa-miR-19b-1-5p
- hsa-miR-2052
- hsa-miR-20a-3p
- hsa-miR-20b-3p
- hsa-miR-22-3p
- hsa-miR-23a-3p
- hsa-miR-23b-3p
- hsa-miR-23c
- hsa-miR-26b-3p
- hsa-miR-27a-3p
- hsa-miR-27b-3p
- hsa-miR-300
- hsa-miR-301a-3p
- hsa-miR-301b-3p
- hsa-miR-302a-3p
- hsa-miR-302b-3p
- hsa-miR-302c-3p
- hsa-miR-302d-3p
- hsa-miR-302e
- hsa-miR-30a-3p
- hsa-miR-30b-3p
- hsa-miR-30c-1-3p
- hsa-miR-30d-3p
- hsa-miR-30e-3p
- hsa-miR-3118
- hsa-miR-3136-5p
- hsa-miR-3144-3p
- hsa-miR-323a-3p
- hsa-miR-337-3p
- hsa-miR-34b-3p
- hsa-miR-34c-3p
- hsa-miR-3666
- hsa-miR-372-3p
- hsa-miR-373-3p
- hsa-miR-376a-5p
- hsa-miR-381-3p
- hsa-miR-421
- hsa-miR-4272
- hsa-miR-4275
- hsa-miR-4282
- hsa-miR-4295
- hsa-miR-4306
- hsa-miR-4318
- hsa-miR-448
- hsa-miR-449c-3p
- hsa-miR-454-3p
- hsa-miR-515-3p
- hsa-miR-518a-3p
- hsa-miR-519a-3p
- hsa-miR-519b-3p
- hsa-miR-519c-3p
- hsa-miR-519d-3p
- hsa-miR-519e-3p
- hsa-miR-520a-3p
- hsa-miR-520b-3p
- hsa-miR-520c-3p
- hsa-miR-520d-3p
- hsa-miR-520e-3p
- hsa-miR-520g-3p
- hsa-miR-520h
- hsa-miR-524-3p
- hsa-miR-526b-3p
- hsa-miR-527
- hsa-miR-539-5p
- hsa-miR-543
- hsa-miR-548k
- hsa-miR-548m
- hsa-miR-548t-5p
- hsa-miR-569
- hsa-miR-590-3p
- hsa-miR-607
- hsa-miR-620
- hsa-miR-624-3p
- hsa-miR-660-5p
- hsa-miR-892a
- hsa-miR-93-3p
- hsa-miR-940
- hsa-miR-942-5p
- hsa-miR-943
